positive regulation of anterior head development
Rattus norvegicus, Gene Ontology annotations

Any process that activates or increases the frequency, rate or extent of anterior head development.

Identifier: GO:2000744
Parent terms: is a positive regulation of developmental process; is a regulation of anterior head development
Regulates: positively regulates anterior head development
Aspect: biological process
Evidence codes: IEA electronic annotation; ISO sequence orthology; ISS sequence or structural similarity

Genes annotated directly (2):
- Lhx1 (LIM homeobox 1): involved in, ISS; IEA; ISO
- Ssbp3 (single stranded DNA binding protein 3): involved in, ISO
